Organism: Homo sapiens
Source: DIANA-TarBase v9

Targets supported by HITS-CLIP (2):
ARMC9 UACA

Targets supported by PAR-CLIP (143):
- CDK6 (cyclin dependent kinase 6)
- GTPBP4 (GTP binding protein 4)
- NFYC (nuclear transcription factor Y subunit gamma)
- DCP1A (decapping mRNA 1A)
- PSMB7 (proteasome 20S subunit beta 7)
- PRKAA1 (protein kinase AMP-activated catalytic subunit alpha 1)
- MACROD2 (mono-ADP ribosylhydrolase 2)
- TENT4B (terminal nucleotidyltransferase 4B)
- NR3C1 (nuclear receptor subfamily 3 group C member 1)
- PLEKHB2 (pleckstrin homology domain containing B2)
- CCT8 (chaperonin containing TCP1 subunit 8)
- BRWD3 (bromodomain and WD repeat domain containing 3)
- C6orf47 (chromosome 6 open reading frame 47)
- PSMC4 (proteasome 26S subunit, ATPase 4)
- BRI3BP (BRI3 binding protein)
- PDZD8 (PDZ domain containing 8)
- UBE2G1 (ubiquitin conjugating enzyme E2 G1)
- SFT2D2 (SFT2 domain containing 2)
- RTL8A (retrotransposon Gag like 8A)
- SMARCE1 (SWI/SNF related BAF chromatin remodeling complex subunit E1)
- DNAJC18 (DnaJ heat shock protein family (Hsp40) member C18)
- HECTD1 (HECT domain E3 ubiquitin protein ligase 1)
- CYBRD1 (cytochrome b reductase 1)
- NUFIP2 (nuclear FMR1 interacting protein 2)
- MAML1 (mastermind like transcriptional coactivator 1)
- CHEK1 (checkpoint kinase 1)
- NEK9 (NIMA related kinase 9)
- KAT6A (lysine acetyltransferase 6A)
- OTULIN (OTU deubiquitinase with linear linkage specificity)
- ABHD5 (abhydrolase domain containing 5, lysophosphatidic acid acyltransferase)
- API5 (apoptosis inhibitor 5)
- USP46 (ubiquitin specific peptidase 46)
- PRKAR1A (protein kinase cAMP-dependent type I regulatory subunit alpha)
- ANKRD11 (ankyrin repeat domain 11)
- NF1 (neurofibromin 1)
- HACD2 (3-hydroxyacyl-CoA dehydratase 2)
- EIF3E (eukaryotic translation initiation factor 3 subunit E)
- HMGCS1 (3-hydroxy-3-methylglutaryl-CoA synthase 1)
- HCFC2 (host cell factor C2)
- PAWR (pro-apoptotic WT1 regulator)
- FNIP2 (folliculin interacting protein 2)
- HSDL1 (hydroxysteroid dehydrogenase like 1)
- TRAPPC8 (trafficking protein particle complex subunit 8)
- MAP7D1 (MAP7 domain containing 1)
- COPA (coat protein complex I subunit alpha)
- CHIC1 (cysteine rich hydrophobic domain 1)
- SHCBP1 (SHC binding and spindle associated 1)
- MRPS21 (mitochondrial ribosomal protein S21)
- TWF1 (twinfilin actin binding protein 1)
- FRMD3 (FERM domain containing 3)
- SLC7A11 (solute carrier family 7 member 11)
- PFN1 (profilin 1)
- ZBTB34 (zinc finger and BTB domain containing 34)
- MLLT10 (MLLT10 histone lysine methyltransferase DOT1L cofactor)
- CDKN1B (cyclin dependent kinase inhibitor 1B)
- GNA13 (G protein subunit alpha 13)
- CABLES1 (Cdk5 and Abl enzyme substrate 1)
- SMC1A (structural maintenance of chromosomes 1A)
- MAP3K2 (mitogen-activated protein kinase kinase kinase 2)
- ZNF624 (zinc finger protein 624)
- SIAH1 (siah E3 ubiquitin protein ligase 1)
- SLC2A1 (solute carrier family 2 member 1)
- KIF21A (kinesin family member 21A)
- VTA1 (vesicle trafficking 1)
- CPNE8 (copine 8)
- CBL (Cbl proto-oncogene)
- PBRM1 (polybromo 1)
- RAB11FIP2 (RAB11 family interacting protein 2)
- BTRC (beta-transducin repeat containing E3 ubiquitin protein ligase)
- DEK (DEK proto-oncogene)
- GALNT2 (polypeptide N-acetylgalactosaminyltransferase 2)
- CSNK2A2 (casein kinase 2 alpha 2)
- ZBTB20 (zinc finger and BTB domain containing 20)
- CSNK1A1 (casein kinase 1 alpha 1)
- DSTN (destrin, actin depolymerizing factor)
- ZNF292 (zinc finger protein 292)
- TNRC6A (trinucleotide repeat containing adaptor 6A)
- GAPVD1 (GTPase activating protein and VPS9 domains 1)
- CPEB2 (cytoplasmic polyadenylation element binding protein 2)
- DPM1 (dolichyl-phosphate mannosyltransferase subunit 1, catalytic)
- CLCC1 (chloride channel CLIC like 1)
- TMEM248 (transmembrane protein 248)
- ELF2 (E74 like ETS transcription factor 2)
- TUBGCP4 (tubulin gamma complex component 4)
- YME1L1 (YME1 like 1 ATPase)
- BCL11A (BCL11 transcription factor A)
- SLC71A2 (solute carrier family 71 member 2)
- BTG2 (BTG anti-proliferation factor 2)
- SMG7 (SMG7 nonsense mediated mRNA decay factor)
- WDR12 (WD repeat domain 12)
- PIK3C2A (phosphatidylinositol-4-phosphate 3-kinase catalytic subunit type 2 alpha)
- TET2 (tet methylcytosine dioxygenase 2)
- WDR76 (WD repeat domain 76)
- WTAP (WT1 associated protein)
- SLCO5A1 (solute carrier organic anion transporter family member 5A1)
- RAP1A (RAP1A, member of RAS oncogene family)
- DMAC2L (distal membrane arm assembly component 2 like)
- RPS27L (ribosomal protein S27 like)
- ABL2 (ABL proto-oncogene 2, non-receptor tyrosine kinase)
- ZNF148 (zinc finger protein 148)
- MIB1 (MIB E3 ubiquitin protein ligase 1)
- GAR1 (GAR1 ribonucleoprotein)
- UBR3 (ubiquitin protein ligase E3 component n-recognin 3)
- PHB1 (prohibitin 1)
- ZNF638 (zinc finger protein 638)
- PSMA2 (proteasome 20S subunit alpha 2)
- NEK7 (NIMA related kinase 7)
- BIRC6 (baculoviral IAP repeat containing 6)
- SMARCC1 (SWI/SNF related BAF chromatin remodeling complex subunit C1)
- ARMC10 (armadillo repeat containing 10)
- FHIP1A (FHF complex subunit HOOK interacting protein 1A)
- ITPR2 (inositol 1,4,5-trisphosphate receptor type 2)
- BTF3 (basic transcription factor 3)
- POLR1A (RNA polymerase I subunit A)
- IBTK (inhibitor of Bruton tyrosine kinase)
- OSBPL11 (oxysterol binding protein like 11)
- RESF1 (retroelement silencing factor 1)
- UQCC2 (ubiquinol-cytochrome c reductase complex assembly factor 2)
- IQSEC1 (IQ motif and Sec7 domain ArfGEF 1)
- ADNP (activity dependent neuroprotector homeobox)
- ZNF609 (zinc finger protein 609)
- HNRNPUL2 (heterogeneous nuclear ribonucleoprotein U like 2)
- CDC50A (cell division cycle 50 P4-ATPase accessory subunit A)
- ZNF281 (zinc finger protein 281)
- CBX4 (chromobox 4)
- VTI1A (vesicle transport through interaction with t-SNAREs 1A)
- MRPS2 (mitochondrial ribosomal protein S2)
- QRICH1 (glutamine rich 1)
- SMC2 (structural maintenance of chromosomes 2)
- MAPK1 (mitogen-activated protein kinase 1)
- ZBTB4 (zinc finger and BTB domain containing 4)
- PCM1 (pericentriolar material 1)
- RTL8C (retrotransposon Gag like 8C)
- PPP1R16B (protein phosphatase 1 regulatory subunit 16B)
- RAB18 (RAB18, member RAS oncogene family)
- PIM1 (Pim-1 proto-oncogene, serine/threonine kinase)
- PIK3R6 (phosphoinositide-3-kinase regulatory subunit 6)
- TCEANC (transcription elongation factor A N-terminal and central domain containing)
- RAD23B (RAD23 nucleotide excision repair protein B)
- ABHD13 (abhydrolase domain containing 13)
- ADK (adenosine kinase)
- ECT2 (epithelial cell transforming 2)
- ATRX (ATRX chromatin remodeler)

microRNA: hsa-miR-223-5p
